# ZNF488 (zinc finger protein 488)

Organism: Homo sapiens
Source: ChEA3 tissue library, brain
Content: genes co-expressed with the factor in samples of this tissue

Co-expressed genes (300):
OR5P3, LEAP2, DUX4L32, SVOPL, STK33, PIP4K2C, RP11-397P13.6, HUWE1, DUX4L26, FAM156B, ELOVL1, CMTM5, DBNDD2, PLEKHB1, MAG, APOD, GJB1, EFHD1, RNASE1, HSPA2, FA2H, MAL, HHATL, CSRP1, GEMIN5,
CNP, PADI2, SEPTIN4, GPR37, RGCC, TTYH2, SEMA3B, GPRC5B, PAQR6, SIRT2, TSC22D4, APLP1, CARNS1, CNDP1, CRYAB, PLXNB3, QDPR, TF, BIN1, MAP6D1, MOG, TMEM151A, IGSF8, MBP, RP1-290I10.2,
TMEM190, KLK6, AGT, PPP1R14A, PTGDS, GPIHBP1, SHISA4, BOK, SLC31A2, HEPN1, CTSF, ABCA2, NDRG2, HAPLN2, CDK18, ARRDC2, GSN, MYRF, LGI3, GUK1, TUBB4A, FEZ1, SUN2, S1PR5, LDHD,
WBP2, TMEM63A, LHPP, SEPTIN8, ABTB1, SOX10, HSPB8, CYP27A1, CAPN3, FAM107A, RP11-433P17.1, LMTK1, S100B, ALDOC, ROGDI, RP11-295K3.1, RAPGEF3, ACTBP7, NDRG1, DYSF, CHRM1, ACO2, RP11-231E6.3, APBB1, MAP1LC3A,
RPL7L1P3, DAAM2, RP13-977J11.5, TSPAN15, OPALIN, FAIM2, TMEM130, PRR18, CLDND1, ATP6AP1, SPRYD3, NACAD, KCNJ10, SELENOW, ADORA1, FGF1, SLC5A11, ATP6V0E2, TPPP, TP53INP2, ITPK1, RTKN, NCDN, NIPAL3, TOM1L2,
ITM2C, CBR1, CSF2, SNORC, IPO13, FAAH, TMEM59L, MAP2K1P1, NUDT16, ADAP1, DPP7, ABHD8, RNF220, HDAC11, RAMP1, PNPLA6, RP11-638I2.10, VSIR, ARHGAP23, TMCC2, AIFM3, HSD17B14, TMEM125, PRKCZ, TMC6,
TMEM235, SLC22A17, PDE4A, CHADL, ADARB2, FBXO2, SIRPA, ILRUN, KCNAB2, CLDN11, DMTN, GJC2, TMEM204, RASD1, PACSIN1, OMG, ARHGEF37, DUSP26, APLNR, COBL, SLC17A9, OGDHL, PHYHIP, PPP1R16B, CBX7,
MAPK8IP1, RP11-666A20.3, TOLLIP, RP3-435K13.1, SLC6A1, SYNGR1, GLDN, HID1, PIK3IP1, RPL23AP55, NTSR2, PAQR4, PINK1, CLIP3, HR, LYNX1, RP11-903H12.5, TP53TG5, SELENOP, BCAS1, NHERF2, SPOCK1, SNTA1, MGLL, GNG7,
RUSC2, TMBIM1, KCNJ9, ITPKB, NR1D1, SEC14L5, THRA, SEPTIN5, FAM163B, DNAJB2, TUBA4A, USP2, MAP4, CAMKK2, SNPH, CST3, COL9A2, PLAAT3, TNS2, JADE2, PRKCG, RASGRF1, SLC17A7, RAB3A, ABHD12,
SLC48A1, KLHDC3, MT-ND4L, CAMK2B, ATP6V1G2, BSG, GPR37L1, ZCCHC24, KIFC2, NAPA, SNCB, GABBR1, SLC6A17, KLC2, TUBA8, CDC42EP1, SCAMP5, ADIRF, RPH3A, MINK1, ENO2, RASD2, TGFBR3L, RUNDC3A, JPH3,
SEMA4D, GLS2, CLEC2L, RASL10A, MAN2A2, FKBP8, IQSEC3, CACNA1I, CAMTA2, SGK1, ELMO1, GRINA, PPP2R5B, PRDX5, SCN2B, ERMN, ZBTB47, CPLX2, ARID5A, ACTR1B, SCN1B, PDK4, APOE, GALNT17, MAPK8IP3,
OLIG1, ASPHD1, ANKRD65, CLSTN1, FBXO41, SPATA20, MLF2, CNTN2, TMEM144, SLC25A44, YPEL3, GAS2L1, HCN2, TNFSF12, PHLDB1, INF2, GNA15, DGKZ, SRCIN1, PRKAR1B, RHOB, KIF5A, NDRG4, RP11-259P15.3, PPP1R1B
